Organism: Homo sapiens
Source: Gene Ontology annotations
Aspect: molecular function
Evidence codes: IDA direct assay

Genes annotated directly (1):
- NT5C (5', 3'-nucleotidase, cytosolic): enables, IDA PMID:10681516

Further genes annotated to more specific terms (4):
- DCTPP1 (dCTP pyrophosphatase 1)
- DUT (deoxyuridine triphosphatase)
- HSP90AA1 (heat shock protein 90 alpha family class A member 1)
- MTPAP (mitochondrial poly(A) polymerase)

GO term: pyrimidine nucleotide binding
Binding to a pyrimidine nucleotide, a pyrimidine nucleoside esterified with (ortho)phosphate.
Identifier: GO:0019103
Parent terms: is a nucleotide binding
Child terms with annotated genes: pyrimidine deoxyribonucleotide binding (2); pyrimidine ribonucleotide binding (2)
